Organism: Homo sapiens
Source: Harmonizome dataset GO Biological Process Annotations 2025
Set type: biological process
Association: gene-biological process associations from curated gene annotations
Measurement: association by literature curation

Genes (27):
MYO1D PIK3C3 STX8 WDR91 PIK3R4 LMTK2 BECN1 PRICKLE1 WDR81 FHIP1B DYNC1LI1 ATG14 PTPN23 RAB5A SNF8 HOOK1 ANKRD27 KIF16B RAB7A RAB11A HOOK3 EMP2 EEA1 HOOK2 AKTIP
RAB11FIP3 SNX16

Set: vesicle-mediated transport between endosomal compartments
Link: http://amigo.geneontology.org/amigo/term/GO:0098927
